# D17Wsu92e

Organism: Mus musculus
Source: miEAA, NPInter mature

microRNAs (4):
- mmu-miR-291a-3p
- mmu-miR-6240
- mmu-miR-291b-3p
- mmu-miR-182-5p
